Organism: Homo sapiens
Source: Probes & Drugs

Targets (4):
- FGFR3 (fibroblast growth factor receptor 3): covalent; biochemical pActivity 8.29
- FGFR4 (fibroblast growth factor receptor 4): covalent; biochemical pActivity 7.11
- FGFR1 (fibroblast growth factor receptor 1): covalent; biochemical pActivity 9.0
- FGFR2 (fibroblast growth factor receptor 2): covalent; biochemical pActivity 8.84

Compound: PD137328
